Breast_Yu08_73genes_W2GeneList_outcome
Homo sapiens, GeneSigDB

Table W2. The set of 73 (top-ranked) Genes in the Outcome Signature.

Tissue: Breast
Study organism: Human
Platform: affy_U133A
Source paper: PMID 18231641, W2GeneList1

Genes (67):
- ADCY9 (adenylate cyclase 9)
- ADD1 (adducin 1)
- AURKA (aurora kinase A)
- BIRC5 (baculoviral IAP repeat containing 5)
- BUB1B (BUB1 mitotic checkpoint serine/threonine kinase B)
- CD44 (CD44 molecule (IN blood group))
- CDC20 (cell division cycle 20)
- CDCA3 (cell division cycle associated 3)
- CDCA8 (cell division cycle associated 8)
- CDK2 (cyclin dependent kinase 2)
- CDK5RAP2 (CDK5 regulatory subunit associated protein 2)
- CENPA (centromere protein A)
- DDX39A (DExD-box helicase 39A)
- EIF3B (eukaryotic translation initiation factor 3 subunit B)
- ELOVL2 (ELOVL fatty acid elongase 2)
- ESPL1 (extra spindle pole bodies like 1, separase)
- EXOSC5 (exosome component 5)
- FANCG (FA complementation group G)
- FICD (FIC domain protein adenylyltransferase)
- HEMK1 (HemK methyltransferase 1, mitochondrial release factors N(5)-glutamine)
- HJURP (Holliday junction recognition protein)
- HLA-DRB1 (major histocompatibility complex, class II, DR beta 1)
- HSPH1 (heat shock protein family H (Hsp110) member 1)
- IFT140 (intraflagellar transport 140)
- ISCA1 (iron-sulfur cluster assembly 1)
- ITPR1 (inositol 1,4,5-trisphosphate receptor type 1)
- KEAP1 (kelch like ECH associated protein 1)
- KIF14 (kinesin family member 14)
- KIF2C (kinesin family member 2C)
- KLF4 (KLF transcription factor 4)
- LITAF (lipopolysaccharide induced TNF factor)
- MAGED4 (MAGE family member D4)
- MCM2 (minichromosome maintenance complex component 2)
- MICAL2 (microtubule associated monooxygenase, calponin and LIM domain containing 2)
- MIR24-1 (microRNA 24-1)
- MKI67 (marker of proliferation Ki-67)
- MRPL24 (mitochondrial ribosomal protein L24)
- MTF1 (metal regulatory transcription factor 1)
- MYBL1 (MYB proto-oncogene like 1)
- MYBL2 (MYB proto-oncogene like 2)
- NCAPG (non-SMC condensin I complex subunit G)
- NCAPH (non-SMC condensin I complex subunit H)
- NEIL3 (nei like DNA glycosylase 3)
- NXF1 (nuclear RNA export factor 1)
- PFDN2 (prefoldin subunit 2)
- PFKFB3 (6-phosphofructo-2-kinase/fructose-2,6-biphosphatase 3)
- PGR (progesterone receptor)
- POLA2 (DNA polymerase alpha 2, accessory subunit)
- PRC1 (protein regulator of cytokinesis 1)
- PTGER3 (prostaglandin E receptor 3)
- PUS7 (pseudouridine synthase 7)
- PYCR1 (pyrroline-5-carboxylate reductase 1)
- RP13-178D16.2
- RPS6KA5 (ribosomal protein S6 kinase A5)
- RRM2 (ribonucleotide reductase regulatory subunit M2)
- RRP12 (ribosomal RNA processing 12 homolog)
- SGK3 (serum/glucocorticoid regulated kinase family member 3)
- SHMT2 (serine hydroxymethyltransferase 2)
- SLC19A1 (solute carrier family 19 member 1)
- SLC39A4 (solute carrier family 39 member 4)
- SPAG5 (sperm associated antigen 5)
- TADA3 (transcriptional adaptor 3)
- TLE3 (TLE family member 3, transcriptional corepressor)
- TMPRSS3 (transmembrane serine protease 3)
- UBE2C (ubiquitin conjugating enzyme E2 C)
- URB2 (URB2 ribosome biogenesis homolog)
- WDR77 (WD repeat domain 77)
